Plasma cells, Breast
Homo sapiens, singleCellBase

Papers: Stromal cell diversity associated with immune evasion in Human triple-negative breast cancer
Tissue: Breast

Markers, PMID 32790115 (1):
- JCHAIN (joining chain of multimeric IgA and IgM)
